# PD129675

Organism: Homo sapiens
Source: Probes & Drugs

Targets (7):
- GABRA1 (gamma-aminobutyric acid type A receptor subunit alpha1): biochemical pActivity 7.18
- GABRA2 (gamma-aminobutyric acid type A receptor subunit alpha2): biochemical pActivity 7.25
- GABRA3 (gamma-aminobutyric acid type A receptor subunit alpha3): biochemical pActivity 7.68
- GABRA5 (gamma-aminobutyric acid type A receptor subunit alpha5): biochemical pActivity 8.28
- GABRB3 (gamma-aminobutyric acid type A receptor subunit beta3): biochemical pActivity 8.28
- GABRG2 (gamma-aminobutyric acid type A receptor subunit gamma2): biochemical pActivity 8.28
- LRRK2 (leucine rich repeat kinase 2): biochemical pActivity 6.52
